Organism: Mus musculus
Source: CellMarker 2.0
Tissue: Spinal cord
Condition: normal

Marker genes (14):
- Cntnap2 (contactin associated protein-like 2): experiment (PMID 32690972)
- Dcx (doublecortin): experiment (PMID 31501413)
- GABA: experiment (PMID 31501413)
- Kcnip4 (Kv channel interacting protein 4): experiment (PMID 32690972)
- Map2 (microtubule-associated protein 2): experiment (PMID 31501413)
- MAP2A: experiment (PMID 33607232)
- Meg3 (maternally expressed 3): experiment (PMID 32690972)
- Nfasc (neurofascin): reported as NF; experiment (PMID 22648027)
- Nrg3 (neuregulin 3): experiment (PMID 32690972)
- Nrxn3 (neurexin III): experiment (PMID 32690972)
- Rbfox3 (RNA binding protein, fox-1 homolog (C. elegans) 3): reported as NeuN; experiment (PMID 31501413)
- Snap25 (synaptosomal-associated protein 25): experiment (PMID 34588430); review (PMID 34132743)
- Tuj1: experiment (PMID 31501413)
- vGlut-1: experiment (PMID 31501413)

Cell type: Neuron, Spinal cord
Cell Ontology: CL:0000540
Papers: Single-cell analysis of the cellular heterogeneity and interactions in the injured mouse spinal cord. The Journal of experimental medicine 2021 (PMID 34132743) | The retrograde delivery of adenovirus vector carrying the gene for brain-derived neurotrophic factor protects neurons and oligodendrocytes from apoptosis in the chronically compressed spinal cord of twy/twy mice. Spine 2012 (PMID 22648027) | Direct neuronal reprogramming of olfactory ensheathing cells for CNS repair. Cell death & disease 2019 (PMID 31501413) | Cell type prioritization in single-cell data. Nature biotechnology 2020 (PMID 32690972) | Therapeutic and prophylactic effects of macrophage-derived small extracellular vesicles in the attenuation of inflammatory pain. Brain, behavior, and immunity 2021 (PMID 33607232) | A harmonized atlas of mouse spinal cord cell types and their spatial organization. Nature communications 2021 (PMID 34588430)
